# PAQR7

Organism: Homo sapiens
Source: miEAA, miRTarBase mature

microRNAs (40):
hsa-miR-665, hsa-miR-873-5p, hsa-miR-2467-3p, hsa-miR-485-5p, hsa-miR-940, hsa-miR-5008-5p, hsa-miR-6893-5p, hsa-miR-4478, hsa-miR-6720-5p, hsa-miR-211-5p, hsa-miR-2682-3p, hsa-miR-3929, hsa-miR-6808-5p, hsa-miR-7160-5p, hsa-miR-4653-5p, hsa-miR-6746-5p, hsa-miR-6840-3p, hsa-miR-508-5p, hsa-miR-875-3p, hsa-miR-6747-3p, hsa-miR-4649-3p, hsa-miR-6751-3p, hsa-miR-6884-5p, hsa-miR-4303, hsa-miR-4468,
hsa-miR-6781-3p, hsa-miR-4668-5p, hsa-miR-3613-3p, hsa-miR-4261, hsa-miR-3145-5p, hsa-miR-204-5p, hsa-miR-6849-3p, hsa-miR-766-3p, hsa-miR-6771-5p, hsa-miR-4496, hsa-miR-1199-5p, hsa-miR-6512-3p, hsa-miR-4662a-5p, hsa-miR-1827, hsa-miR-3921
